# Spry regulation of FGF signaling

Organism: Rattus norvegicus
Source: Reactome, Enrichment Map gene sets
Note: members projected from human orthologs

Genes (16):
- Grb2 (growth factor receptor bound protein 2)
- Spry2 (sprouty RTK signaling antagonist 2)
- Mapk1 (mitogen activated protein kinase 1)
- Mapk3 (mitogen activated protein kinase 3)
- Ppp2r1a (protein phosphatase 2 scaffold subunit A alpha)
- Ubbl1 (ubiquitin B like 1)
- Ubc (ubiquitin C)
- Src (SRC proto-oncogene, non-receptor tyrosine kinase)
- Cbl (Cbl proto-oncogene)
- Rps27a (ribosomal protein S27a)
- Ppp2ca (protein phosphatase 2 catalytic subunit alpha)
- Mknk1 (MAPK interacting serine/threonine kinase 1)
- Ptpn11 (protein tyrosine phosphatase, non-receptor type 11)
- Ppp2cb (protein phosphatase 2 catalytic subunit beta)
- Braf (B-Raf proto-oncogene, serine/threonine kinase)
- Ubb (ubiquitin B)

Identifier: 10185789
